regulation of actin polymerization or depolymerization
Homo sapiens, Gene Ontology annotations

Any process that modulates the frequency, rate or extent of the assembly or disassembly of actin filaments by the addition or removal of actin monomers from a filament.

Identifier: GO:0008064
Parent terms: is a regulation of actin filament length; is a regulation of actin filament organization
Regulates: regulates actin polymerization or depolymerization
Child terms with annotated genes: regulation of actin filament polymerization (107); regulation of actin filament depolymerization (46)
Aspect: biological process
Evidence codes: IBA biological aspect of ancestor; IEA electronic annotation; IMP mutant phenotype; ISS sequence or structural similarity; TAS traceable author statement

Genes annotated directly (7):
- NAA80 (N-alpha-acetyltransferase 80, NatH catalytic subunit): involved in, IMP PMID:29581253; IBA
- ARHGAP35 (Rho GTPase activating protein 35): involved in, ISS; IEA
- BRK1 (BRICK1 subunit of SCAR/WAVE actin nucleating complex): involved in, IBA
- CXCL12 (C-X-C motif chemokine ligand 12): involved in, TAS PMID:10570282
- TMSB4Y (thymosin beta 4 Y-linked): involved in, TAS PMID:8838802
- WAS (WASP actin nucleation promoting factor): involved in, IMP PMID:8625410
- SWAP70 (switching B cell complex subunit SWAP70): involved in, IEA

Further genes annotated to more specific terms (118):
ABITRAM, ACTN2, ADD1, ADD2, ADD3, ALOX15, ARF6, ARFGEF1, ARHGAP18, ARHGAP28, ARHGAP40, ARPC5, ARPC5L, ASB2, AVIL, BAG4, BAIAP2, BAIAP2L1, BAIAP2L2, BIN1, C15orf62, CAPG, CAPZA1, CAPZA2, CAPZA3,
CAPZB, CARMIL1, CARMIL2, CCL11, CCL21, CCL24, CCL26, CCR7, CDC42EP1, CDC42EP2, CDC42EP3, CDC42EP4, CDC42EP5, CFL1, CFL2, COTL1, CRACD, CSF3, CTTN, CYFIP1, CYFIP2, CYRIA, CYRIB, DAAM2, EPS8,
ESAM, EVL, F2RL1, FCHSD1, FCHSD2, FER, FLII, GBA2, GSN, HAX1, HCK, HCLS1, HIP1R, KANK1, KANK2, KANK3, KANK4, LATS1, LIMA1, LMOD1, LMOD2, LMOD3, MIR214, MTPN, MYADM,
NCK1, NCK2, NCKAP1, NCKAP1L, PAK3, PDXP, PFN1, PFN2, PFN3, PIK3CA, PLEK, PLEKHG2, PLEKHH2, PREX1, PRKCD, PRKCE, PTK2B, PYCARD, RASA1, RDX, SCIN, SEMA5A, SH3BP1, SLIT2, SNX9,
SSH1, SSH2, SSH3, SVIL, TENM1, TMOD1, TMOD2, TMOD3, TMOD4, TMSB4X, TRIOBP, TWF1, TWF2, VASP, VIL1, VILL, WASHC2C, WDR1
